Gene set: guanylate kinase activity
Species: Homo sapiens
Database: Harmonizome dataset GO Molecular Function Annotations 2023
Description: Catalysis of the reaction: ATP + GMP = ADP + GDP. (Gene Ontology, GO_0004385)
Link: http://amigo.geneontology.org/amigo/term/GO:0004385
Set type: molecular function
Association: gene-molecular function associations from curated gene annotations
Measurement: association by literature curation

Genes (9):
CARD11 CASK DLG1 DLG2 GUK1 LRGUK MAGI3 MPP1 TJP2
